GOBP_RESPONSE_TO_SELENIUM_ION
Mus musculus, MSigDB 2026.2.Mm, GO biological process

response to selenium ion

Exact source: GO:0010269

Members (14):
Alad Arg1 Chil3 Gpx1 Gstt1 Hpgds Il13 Il4 Ptgs2 Retnla Rplp0 Selenom Selenop Sod2
